phosphorylase kinase complex
Bos taurus, Gene Ontology annotations

An enzyme complex that catalyzes the phosphorylation of phosphorylase b to form phosphorylase a.

Identifier: GO:0005964
Parent terms: is a serine/threonine protein kinase complex; part of cytoplasm
Aspect: cellular component
Evidence codes: IBA biological aspect of ancestor; IEA electronic annotation

Genes annotated directly (4):
- PHKA1 (phosphorylase kinase regulatory subunit alpha 1): part of, IEA
- PHKG2 (phosphorylase kinase catalytic subunit gamma 2): part of, IEA; IBA
- PHKG1 (phosphorylase kinase catalytic subunit gamma 1): part of, IEA
- PHKA2 (phosphorylase kinase regulatory subunit alpha 2): part of, IBA
